Compound: PD082175
Species: Homo sapiens
Database: Probes & Drugs

Targets (4):
- PIK3CA (phosphatidylinositol-4,5-bisphosphate 3-kinase catalytic subunit alpha): biochemical pActivity 8.81
- PIK3CB (phosphatidylinositol-4,5-bisphosphate 3-kinase catalytic subunit beta): biochemical pActivity 7.6
- CDK19 (cyclin dependent kinase 19): biochemical pActivity 7.06
- MTOR (mechanistic target of rapamycin kinase): biochemical pActivity 7.41
